Organism: Schizosaccharomyces pombe
Source: PomBase single-locus phenotype annotations

Genes whose perturbation gives this phenotype (1):
- nda3 (beta-1 tubulin): nda3-TB101 (amino_acid_mutation, Not assayed or wild type, Other) PMID:33925026

Phenotype: decreased thiabendazole binding
A molecular function phenotype in which occurrence of thiabendazole binding by a gene product (usually a protein) in a mutant is decreased. The affected gene product may be encoded by the mutated gene, or by a different gene.
Identifier: FYPO:0007767
Synonyms: decreased TBZ binding; reduced TBZ binding; reduced thiabendazole binding
Parent terms: is a binding phenotype
